TPCN1
Homo sapiens, miEAA, miRTarBase mature

microRNAs (2):
- hsa-miR-335-5p
- hsa-miR-23b-3p
